Organism: Arabidopsis thaliana
Source: Gene Ontology annotations
Aspect: molecular function
Evidence codes: EXP inferred from experiment; IEA electronic annotation

Genes annotated directly (1):
- MEE32: enables, EXP PMID:16784230; IEA

GO term: 3-dehydroquinate dehydratase activity
Catalysis of the reaction: 3-dehydroquinate = 3-dehydroshikimate + H2O.
Identifier: GO:0003855
Parent terms: is a hydro-lyase activity
